Transcription factor: Jun (Jun proto-oncogene, AP-1 transcription factor subunit)
Organism: Mus musculus
Source: UniBind robust binding sites (part 1 of 8)
Method: ChIP-seq peaks with a well-placed motif match, within 1000 bases of a transcription start site; from most of the collection's experiments

Genes with a site, most supported first (20039):
Stk40, ENSMUSG00000054027, Spag9, Gm54420, Ddit3, ENSMUSG00000092384, LOC139637967, Rtn4, Mideas, ENSMUSG00000053499, Kbtbd7, ENSMUSG00000117414, S100a3, Ndufa5, Asb15, Creb5, Clcn3, Ubxn4, ENSMUSG00000087120, Ifrd1, Wdfy2, Mir8098, ENSMUSG00000098308, Ticam1, ENSMUSG00000108210,
Srxn1, Lmna, Snx27, Mast2, ENSMUSG00000108574, Lrrfip2, Ppp1r15b, Gm26616, Atf3, D730003I15Rik, Tnfaip3, Atg5, Zwint, H3f3b, Gm7008, Mir1938, Ippk, Rnf44, Micall1, Gm49173, Rmc1, Ptpa, Oser1, ENSMUSG00000099632, ENSMUSG00000087610,
Eif4e, Mir1956, Jun, Isy1, Opa3, Jund, ENSMUSG00000080058, Rassf1, Lmbrd1, Tiprl, ENSMUSG00000112716, Specc1, Polr2a, Dusp3, Cfap97d1, Cep95, Ddx5, ENSMUSG00000099250, ENSMUSG00000105145, ENSMUSG00000105398, Rbm25, Elmo1, Gm47586, Gm26660, Dph3,
Oxnad1, Trib1, Gm49226, ENSMUSG00000089849, Ptprs, Crem, Fam53c, Smim3, Csf2ra, Fam107b, Dhrs9, Morrbid, Mir3092, ENSMUSG00000081282, Plekha4, Ppp1r15a, Emp3, Rccd1, Gm44851, Dusp8, ENSMUSG00000109958, Dhcr7, Rad23a, Gm28199, Klhl12,
Gm37935, Rab3gap2, Jmjd1c, Atp5f1d, Midn, Dapk3, Myl6, ENSMUSG00000093006, Nf1, Nme1, Nme1-nme2, Ankrd40, Ddx42, Ccdc47, Mfsd11, Srsf2, Flvcr2, Gtf2a1, H4c1, Gm48703, ENSMUSG00000114554, 9330111N05Rik, Gm4211, Ankrd55, ENSMUSG00000102151,
Nudt18, Gm11146, Runx1, Gm36199, Myl12a, Cacul1, Vim, Ca13, ENSMUSG00000087049, 5031425E22Rik, Gm43717, Mafk, Cic, Snrpa, Actmap, Zfp869, Dnmt1, Ilf3, Coq10b, ENSMUSG00000103030, Sh3bp4, Btg2, Cfap126, Gm37542, ENSMUSG00000097742,
Sbno2, Eef2, Ric8b, Slc17a8, Tmcc3, Tbc1d15, Iba57, Ndel1, Kctd11, Ubald2, Usp36, ENSMUSG00000113361, Lgals8, 4930447K03Rik, Homer1, Il3ra, Glud1, Shld2, Chmp7, ENSMUSG00000114446, Fbxo4, Plec, Maff, Cdip1, Ubald1,
Gm9968, Rcan1, ENSMUSG00000116927, ENSMUSG00000085705, Riok2, Gm53028, Atp6v0e, Sik1, Gm49909, Gm50020, Srp19, Nars1, Mrpl16, ENSMUSG00000118369, ENSMUSG00000092655, Lrrc8a, ENSMUSG00000100747, Tnfaip6, Tank, Gm14321, Gm37170, 1700113A16Rik, Dph5, A930005H10Rik, Atosb,
Gm49891, Map7d1, Psmb2, Camta1, Abcb8, Fosl2, Tmem33, Gm40314, Vps37b, ENSMUSG00000106261, Lncpint, Braf, Zyx, Hrh1, H1f8, Zfp248, ENSMUSG00000107946, Dusp16, Leng8, D030047H15Rik, Pvr, ENSMUSG00000090075, Capns1, Isg20, Ptpre,
Letm2, ENSMUSG00000043794, Txnl4b, Dhx38, Ist1, Hspa8, Parp16, Pccb, Ptpn23, Csrnp1, Lactb2, Ptp4a1, Ndufa10, Rc3h1, Gm37982, Atf6, ENSMUSG00000053925, Dusp10, 1700056E22Rik, Heca, ENSMUSG00000112619, Scyl2, 1500026H17Rik, Myl6b, Cd63,
Gm12094, Ube2b, Gm12204, Mir6924, Slfn10, Nr1d1, Recql5, Sap30bp, Mafg, Gm39473, Rhoj, Hsp90aa1, Ncapg2, D430020J02Rik, Gm47851, Oxsm, Zfp219, Gm49086, Tinf2, Gm49067, Gm49293, Sugt1, Rap2a, Ipo5, 2310043O21Rik,
Gpt, Enthd1, Srebf2, Gm5475, Map3k12, Glyr1, Ubn1, Map3k13, 1300002E11Rik, Zbtb21, Synj2, Ezr, Map3k4, 4732491K20Rik, Prss22, Socs5, ENSMUSG00000065145, Rela, Ppp2r5b, Slc3a2, Lpxn, 2410080I02Rik, Btaf1, Rpp38, Bbs5,
Slc39a13, Alkbh3os1, Cd44, Serf2, Prnp, Prn, Src, Blcap, Uckl1, Il6ra, Gm42809, Slc39a1, Gbp3, ENSMUSG00000085027, Pnrc1, Dnajb5, Pde4b, Ttc39aos1, Ttc39a, Macf1, Clic4, Gm9768, Gpat3, ENSMUSG00000087611, Lrrc8b,
Gm43661, Rabgef1, Sbds, Tyw1, St7, Ing3, Stmp1, Emp1, H2aj, ENSMUSG00000105415, Gm12758, ENSMUSG00000086526, Rpl18, Bet1l, Gm45785, Ric8a, Atxn1l, Tomm20, Birc2, Sesn3, Ccdc15, ENSMUSG00000052143, Polr2m, ENSMUSG00000111639, Actr1b,
Tpp2, Gm29358, Dnajb2, Gigyf2, Cops8, Slc35f5, Tmem183a, Rnasel, Suco, Cnih4, ENSMUSG00000102234, ENSMUSG00000094131, Ascc3, ENSMUSG00000053603, Gm48591, Dctn2, Xbp1, Snhg15, Snora9, Sertad2, Ttc1, Fnip1, Dhrs7b, Eif1, Taco1,
ENSMUSG00000085255, Unk, Cyth1, Klf11, Atxn7l1, Polr1f, Daam1, Irf2bpl, Eif5, Gcnt2, Tnpo1, Slc30a5, Gm47794, Nr1d2, ENSMUSG00000114618, Tmem65, Gm19510, Mrtfa, 4930483J18Rik, Cela1, Itgb5, Nfkbiz, 1600002D24Rik, Amdhd2, ENSMUSG00000117575,
Ppp1r11, Rab5a, Ppm1b, 1110020A21Rik, Rhoq, Wdr36, Arhgap26, Nedd4l, Tcf4, ENSMUSG00000076229, ENSMUSG00000117754, Malat1, Slc25a45, Stx3, Jak2, Zfyve27, Paxx, Pip5kl1, ENSMUSG00000075405, Qtman, Ypel4, Arhgap11a, Tmx4, Fam110a, Gm14221,
Gba1, Mcl1, ENSMUSG00000088016, Camk2d, Larp7, Zgrf1, Focad, Thrap3, S100pbp, Yars1, Bsdc1, Syf2, Cdc42, Capzb, Fblim1, Babam2, Ywhah, Uvssa, Gm43020, Ankrd17, P2rx4, Asl, Abhd11, Zkscan1, ENSMUSG00000106127,
Pdap1, Bud31, Zc3hav1, Ubn2, Clcn4, Mir5620, Napa, Sertad1, Zfp790, Ppfia3, Mtag2, Gm45619, Prc1, Crebzf, Rab30, ENSMUSG00000074024, Gm44507, Cln3, Apobr, Tspan4, Tpcn2, Gatad2a, Tmem38a, Smim7, Nup93,
Matcap1, ENSMUSG00000110611, Ap1g1, Glg1, Mir1957b, Cdt1, ENSMUSG00000110498, Phldb1, Sik3, Slc17a5, U2surp, Gm28424, Parp3, Tgfbr2, Oxsr1, Pcmtd1, Snord89, Klf7, Vps4b, Ikbke, ENSMUSG00000097113, Gm9687, Fcrlb, Fcgr4, Tagln2,
Opn3, Chml, Sde2, Tmem63a, Gm37800, Cnksr3, Pde7b, Arhgap18, Mical1, 1110002J07Rik, Gm26576, Zfr2, Lemd3, Cdk4, Slc35e4, Ewsr1, Rhbdd3, Plek, Uqcrq, Aldh3a2, Gm12273, Zswim7, Ttc19, Rpl26, ENSMUSG00000070354,
Evi2a, Mrm1, Utp18, Mbtd1, Rara, Septin9, Gaa, Rab10os, Pnpla8, Gm47096, Zfp36l1, Cinp, Tecpr2, Tmem179, Gm47507, Gtpbp4, ENSMUSG00000097375, Higd2a, Nop16, Naa35, Zfp367, ENSMUSG00000114352, Arhgap22, Gm18811, Ap5m1,
Exoc5, ENSMUSG00000100162, Dleu2, Tpt1, Gm4285, Gm30246, ENSMUSG00000087221, Klf10, Slc45a4, Eif3d, Sun2, Gm16576, Rangap1, Tuba1a, Gm49450, D16Ertd472e, Sft2d1, 4930506C21Rik, Gm49987, Zfp948, Spsb3, Nubp2, Dusp1, Hmga1, Gm49774,
Brd2, Gm50336, Nfkbie, Hsp90ab1, Ypel5, Mapre2, Csnk1a1, Tubb6, Zfp516, Dtx4, ENSMUSG00000118047, Klf9, Sorbs1, Sfxn3, Arl5b, Nsun6, Zeb2, Zeb2os, ENSMUSG00000098566, Arl14ep, Emc7, Ino80, Ehd4, Gm14052, Tmem230,
Epb41l1, Serinc3, 0610039K10Rik, Zswim1, Zbtb10, Snx16, Pik3ca, Gm43714, Ensa, H4c14, Csde1, ENSMUSG00000104973, Lrif1, Sdcbp, Plk3, Gpr3, Acot7, Rpl22, Ssu72, Plekhn1, ENSMUSG00000086769, Galnt11, Gm43660, Rbks, Htt,
5830416I19Rik, Cxcl10, Rps15a-ps5, Chek2, Hscb, Styxl1, Mdh2, Orai2, Zfand2a, Gm42852, Ahcyl2, Lancl2, Capg, Paip2b, Tmcc1, C3ar1, Ferry3, Ssc5d, Kcnn4, Plaur, Samd4b, ENSMUSG00000109467, Sphk2, Cyfip1, Gm10160,
Coq7, Lyrm1, Dcun1d3, Zfp511, Tubgcp2, Cd151, Lsp1, Gm7461, Gtf2e2, ENSMUSG00000110015, Zfp868, Prmt9, Usp38, Elmod2, Adcy7, Gm45640, Gabarapl2, Rpl13, Tcf25, Ppan, Septin7, Anxa2, Tcf12, Eef1a1, Topbp1,
Rrp9, Naa80, Qars1, Shisa5, Syn1, Gm1720, Wdr75, Trak2, Phlpp1, Gm20753, Serpinb8, Dennd1b, Smg7, Uap1, Gm37748, Pea15a, Drc8, Eprs1, ENSMUSG00000097261, Gm32250, Ahi1, Slc60a2b, ENSMUSG00000097890, Dnajc12, Dnmt3l,
Cstb, Fam174c, Matk, Txnrd1, Gm38560, Bltp3b, Hal, Gm48851, Rab21, ENSMUSG00000112301, ENSMUSG00000086499, Tmem198b, Ap1b1, Aftph, Rars1, Slc22a4, Zkscan6, Cd68, Rffl, Mtmr4, Mrpl45, Gm12359, Casc3, Stat3, Becn1,
Tmub2, Gna13, Amz2, Csnk1d, Laptm4a, Ralgapa1, ENSMUSG00000046747, ENSMUSG00000092949, Rps29, ENSMUSG00000099021, ENSMUSG00000105788, ENSMUSG00000106279, Ppm1a, Fntb, Tbce, H4c3, Tubb2a, 5033430I15Rik, Atxn1, Gm37238, Ubqln1, Isca1, ENSMUSG00000089875, Clptm1l, Arf4,
ENSMUSG00000090861, Txndc16, Gpr137c, Gm49307, Pip4p1, Mrpl52, Sorbs3, Tsc22d1, Gm20957, Taf2, Tmem71, Atf4, Pim3, Itga5, Litaf, Senp2, Lpp, ENSMUSG00000116946, Pcyt1a, Slc49a4, Hspbap1, Eaf2, Golgb1, Gm49599, ENSMUSG00000102101,
Prkn, Pacrg, Agpat4, Btbd9, Brd4, Zfp438, Ammecr1l, Bin1, Hspa9, Cd14, Gm31019, Cep120, Adnp2, Ctdp1, Chka, Rin1, Gm37376, Gm50345, A430093F15Rik, Zfp91, Gm44505, Pi4k2a, Nolc1, Tmem250, Setx,
ENSMUSG00000075416, Traf1, Gm13481, Sestd1, Prr5l, Chp1, Exd1, Spg11, Ap5s1, Pcna, ENSMUSG00000087377, Eif6, Gm16098, Zfp335, Zfp335os, ENSMUSG00000085129, ENSMUSG00000092849, Mrgbp, Tpd52, Ankrd50, Lekr1, Trim2, Khdc4, Arnt, Gm38227,
Gm43066, Sass6, Trmt13, Plekhf2, Pip4p2, Col15a1, Efcab14, Nsun4, Wasf2, ENSMUSG00000101493, Ubr4, Ddi2, Ctnnbip1, Gm24381, ENSMUSG00000084807, Klhl21, Nadk, Dvl1, ENSMUSG00000106269, ENSMUSG00000054116, Gm43611, Dnajb6, ENSMUSG00000053121, Ift172, Tnip2,
Acox3, Med28, Aasdh, Cox18, ENSMUSG00000088949, Lin54, ENSMUSG00000088742, ENSMUSG00000105826, Mmab, Mvk, Prkab1, Wsb2, Ift81, Gusb, Zfp655, Uspl1, Mm2pr, Pot1a, Hilpda, Ube2h, 1700095J07Rik, Cycs, 5430402O13Rik, Sh2d6, Retsat,
Elmod3, Snrpg, 1600020E01Rik, Mxd1, Arl6ip5, Rad18, Bcl2l13, Gm16556, Dmpk, Vasp, Gm44698, 2310022A10Rik, ENSMUSG00000109602, ENSMUSG00000003271, Gm14377, Gm44861, Picalm, 2310010J17Rik, Ankrd42, Gm37008, Pak1, Tmem41b, Gm23100, Gm21984, Zfp747,
Stx4a, Bag3, Echs1, Rnh1, Gm6410, Irs2, Mcf2l, ENSMUSG00000049476, Naf1, Kxd1, Arrdc2, Gm8077, Rfx1, C330011M18Rik, Kbtbd3, Aasdhppt, Zfp426, Fli1, Srpra, Foxred1, Nlrx1, Gm47271, Arih1, Snapc5, Pdcd7,
Atosa, Morf4l1, Tcta, Rhoa, Map4, Ss18l2, Wdr45, Gm45208, Tfe3, Ikbkg, Dst, Stradb, Nop58, Chpf, Tmem198, Stk11ip, Atg16l1, ENSMUSG00000101662, Lrrfip1, Otos, Dtymk, Pam, ENSMUSG00000101791, ENSMUSG00000099959, Gm37368,
Gm37045, Ptgs2os2, Dcaf6, Mpc2, Gm38358, Fbxo30, ENSMUSG00000097007, Traf3ip2os1, Rev3l, Ranbp2, Psap, Ado, ENSMUSG00000112623, Hacl2, Csnk1g2, Sgta, Bpifc, Gm48195, Btg1, Dusp6, ENSMUSG00000112082, Gm34983, Mdm2, Mars1, Lrp1,
Rnf41, Esyt1, Gm29585, Upp1, Rab1a, Clk4, Msantd5l, N4bp3, D930048N14Rik, Slc22a5, Trim17, H2ac25, H2bc26, ENSMUSG00000106175, Myh10, Per1, Cntrob, Trappc1, Acadvl, Nos2, Ksr1, Slfn2, ENSMUSG00000064856, C030037D09Rik, Phospho1,
Cwc25, Mien1, Gm12352, Ormdl3, 5033421B08Rik, ENSMUSG00000113669, Sypl1, 4933406C10Rik, Dock4, Dnajb9, Mir5627, Pcnx4, Trmt5, Slc38a6, Hif1a, Papola, Atp5mj, Esyt2, Itgb8, H4c8, Gm11335, Ninj1, Fgd3, Zfp458, Pdhb,
Gm48860, Ndst2, Selenok, Wdfy4, Ktn1, Ipo4, Nup58, Mir6539, Elf1, ENSMUSG00000114980, Gm34529, Gm8705, Washc5, Nsmce2, ENSMUSG00000093387, 5031439G07Rik, Slc38a2, Rapgef3, 4930578M01Rik, Tuba1c, Trap1, Hapstr1, Fgd4, Rfc4, ENSMUSG00000116733,
Pla1a, Tmem39a, Gtpbp8, Filip1l, Hspa13, Ifnar1, Cryzl1, Gm49723, Gm21926, Dynlt1f, Zfp983, ENSMUSG00000117070, Prss30, Atp6v0c, Clcn7, Ilrun, Pim1, Gm50240, Neu1, Flot1, Ccnd3, Mocs1, Gm20540, Gm31645, Ube2d2a,
ENSMUSG00000088804, F830208F22Rik, Atg2a, Prdx5, Trmt112, Rtn3, Slc15a3, ENSMUSG00000118027, C730002L08Rik, Gda, ENSMUSG00000117964, Lipn, Entpd1, Tm9sf3, Erlin1, Nfkb2, Nt5c2, Sfr1, ENSMUSG00000092966, Itprip, Ccdc186, Slc25a25, Gm13556, Gm13470, Eif3j1,
ENSMUSG00000104603, Ncaph, Flrt3, Xrn2, Mapre1, Acss2, Phf20, Ralgapb, Cse1l, Cebpb, Adnp, Mocs3, Dpm1, ENSMUSG00000093752, Slc7a11, ENSMUSG00000036381, ENSMUSG00000103620, Fbxw7, Iqgap3, ENSMUSG00000085956, Gm25199, ENSMUSG00000105355, Gstm1, Dnajb4, Akirin2,
Ubap1, ENSMUSG00000083735, ENSMUSG00000081504, Klf4, Slc31a2, Jak1, Coa7, Nrdc, Cmpk1, ENSMUSG00000077323, Gm28872, Map3k6, Zfp593, Hmgcl, Rcc2, Plekhm2, Fbxo6, Gm13645, Rheb, Il6, Fam53a, ENSMUSG00000097271, Ociad1, Gm24524, Thap6,
Rchy1, Nup54, Ptpn11, AI480526, 4932422M17Rik, Ubc, Gm10382, Ywhag, Plod3, Znhit1, Cav2, ENSMUSG00000098567, ENSMUSG00000098874, Garin1b, Irf5, Ndufb2, Gm16272, Gpnmb, ENSMUSG00000097693, 1810044D09Rik, Vgll4, Eno2, Mlf2, Zfp384, Itfg2,
Gabarapl1, ENSMUSG00000097675, Klra2, Zscan22, Calm3, Fosb, Gm44659, Gm16184, Xrcc1, Pld3, Akt2, Actn4, Scn1b, Acer3, Fhip1b, Itgax, Inpp5a, Nap1l4, Tnfrsf23, Gm14376, Shcbp1, Plat, Adam9, Tm2d2, ENSMUSG00000087981,
Gm29243, Tnks, Ufsp2, Cfap96, Anapc10, Abce1, Mir27a, Mir24-2, Mir23a, Gm26532, Mir3074-2, Zswim4, Herpud1, Gm15890, Cfap20, Osgin1, S1pr2, Keap1, Chek1, Usp2, Sidt2, Bco2, Il18, Ddx10, Neil1,
Arid3b, Gm38111, Cish, Uba7, Gm2774, Pbdc1, Rb1cc1, ENSMUSG00000090031, Gm28095, 1700066B17Rik, Il1r1, Hspd1, Hspe1, Macir, Csrp1, Gm16548, Mpz, Sdhc, Mir6904, Capn2, Vash2, Gm37074, A130010J15Rik, Stx11, Ltv1,
Gm48065, Smpdl3a, Nrbf2, Arid5b, Ube2g2, Rnf126, Mfsd12, Slc25a3, Nedd1, Gm32468, Nap1l1, Gm4065, Gm35865, Tspan31, A730063M14Rik, Zc3h10, Rpl41, Fignl1, Spred2, Rel, Sec24a, G3bp1, Nlrp3, Ctdnep1, Elp5,
ENSMUSG00000105100, Pld2, ENSMUSG00000072768, Xaf1, Mir212, Mir132, Mir193a, Ccl3, Dusp14, Ppm1d, Mrps23, Zfp652, Snf8, Cdk12, Hdac5, Mir8101, Pecam1, Milr1, Cd300ld, Trim65, Prcd, Cbx8, Zfp277, Sos2, Syne2,
Churc1, Rad51b, Susd6, Gm47941, Acot2, Gskip, Ppp2r5c, Gm48079, Klf6, Gm28155, H3c6, BC005537, Uqcrfs1, Gm47065, Hivep1, Gadd45g, Gm47602, Erap1, Cast, Glrx, Mctp1, Lysmd3, Gm5086, 3830408C21Rik, Pde4d,
Sh3bp5, Psmc6, Osgep, Apex1, Tox4, Rab2b, Psme2, Sacs, Bnip3l, Ppp2r2a, ENSMUSG00000114621, Lpar6, Gpalpp1, Nufip1, Gm34589, Gm34643, Golph3, Ext1, Ptk2, Gm49066, Ppp1r16a, Pla2g6, Csnk1e, Josd1, Siral2,
Soat2, Parn, P2rx6, Lrrc74b, Fam131a, Polr2h, Cox17, ENSMUSG00000095464, Ccdc191, Qtrt2, Naa50, Gm15591, Cd47, Samsn1, Synj1, Dop1b, Psmb1, Tbp, Chd1, Gm50275, Kctd20, ENSMUSG00000117080, Hspa1l, Hspa1a, Mdc1,
Polr1has, Polr1h, Tbcc, Sh3gl1, Lonp1, Emilin2, Galm, Calm2, Tmco6, Tnfaip8, Fbxo38, Spink10, Txnl1, Oacyl, Rnmt, Mims1, Atp9b, Ndufs8, Neat1, ENSMUSG00000098986, ENSMUSG00000043488, Gm50151, Gm25855, ENSMUSG00000108414, Osbp,
Smarca2, ENSMUSG00000114443, Sgms1, Minpp1, Gm54639, Atad1, Tctn3, Mxi1, Cdnf, Msantd7, Hspa14, Optn, Gm37851, Stam, Stamos, Dnajc1, Tor4a, Snhg7os, Ralgds, Gm13467, Cytip, Phospho2, Cfap210, Scrn3, Cirsr,
Wipf1, Gm13686, Calcrl, Ctnnd1, Spi1, Arfgap2, Cstf3, Shc4, Cops2, Galk2, Tmem87b, ENSMUSG00000086637, Tm9sf4, Map1lc3a, Mmp24os1, Gm14224, Ttpal, Sys1, Ctsa, Neurl2, ENSMUSG00000083436, Fabp4, Rbis, ENSMUSG00000102715, Rnf13,
Gm3513, Tmem154, S100a11, Zfp687, Psma5, ENSMUSG00000085102, Stxbp3, Mcub, Gbp2, ENSMUSG00000104903, Odf2l, Fubp1, ENSMUSG00000085295, Ufl1, Casp8ap2, Ccdc107, Rmrp, Stra6l, Trmo, Elp1, Abitram, Txn1, Orm2, Magoh, Stil,
Ago3, Zmym4, Zscan20, Tmco4, A430005L14Rik, Hgf, Phtf2, Tmem60, Gm42660, Nup42, Tbc1d14, Cpeb2, Gm43184, Lias, Rpl9, Uba6, Gm19619, Nudt9, Gm43545, Spp1, Gbp9, Zfp644, Gm28039, Gltp, Coq5,
Hcar2, Gm15409, ENSMUSG00000108207, Tes, Tmem140, Lrrc61, Tra2a, Hnrnpa2b1, Tax1bp1, Gm43966, Gm26628, Pole4, ENSMUSG00000108185, Spsb2, Ing4, Gm44597, Clec12a, Gm44182, Strap, Stk38l, Myadm, Epn1, Pinlyp, Gsk3a, Cox7a1,
1700020L13Rik, Wdr62, Cd33, Ldha, Gm2788, Klf13, Gm44686, Nars2, C230038L03Rik, Pold3, Mrpl48, P2ry6, Rhog, Gm45614, Ppp4c, Aldoa, Zfp764l1, Ppp2r2d, Mapk1ip1, Lrrc27, Stk32c, Gm45328, Ifitm6, Tnfsf13b, Nsd3,
Plpbp, ENSMUSG00000091154, Eif4ebp1, ENSMUSG00000054247, Wwc2, Palld, Yjefn3, Colgalt1, Arhgap10, ENSMUSG00000097882, D8Ertd738e, Fbxw9, A230103J11Rik, Crnde, Nae1, Ca7, Gm38379, ENSMUSG00000097812, Ankrd11, 2810013P06Rik, ENSMUSG00000064450, Gm26759, Herpud2, Gm29642, Slc37a4,
Sdhd, Timm8b, Edc3, Map2k1, ENSMUSG00000095738, Ice2, Nmnat3, Wdr82, Pdcd6ip, Higd1a, ENSMUSG00000111079, Ccr1, Wdr13, Usp9x, Ddx3x, Cfp, F8a, Gm14846, F8, Pgk1, Gla, Hnrnph2, Sh3kbp1, Tsga10, Osgepl1,
Cflar, Als2, Nbeal1, ENSMUSG00000086836, Cnppd1, Retreg2, Zfand2b, Mir8096, 9930111H07Rik, Eif4e2, Arl4c, Hdlbp, ENSMUSG00000100247, Gm37954, Etnk2, Adipor1, Ppp1r12b, Gm22489, Slamf9, Ifi204, Akt3, Gm47693, Tspyl1, Sesn1, Ostm1,
ENSMUSG00000111171, Tysnd1, Trpm2, Pdxk, Apba3, Gm47073, Dram1, Gm17745, Mir7688, ENSMUSG00000112544, Osbpl8, Tbk1, Kics2, Il23a, Pan2, Mmp19, Zrsr1, Eml6, Pank3, Mgat1, Gm12195, Rufy1, Phykpl, Slc36a1os, Srebf1,
Map2k3os, Snord49b, Snord49a, 2410006H16Rik, Zfp287, Borcs6, Eif4a1, Bacc1, Med31, 4930563E22Rik, Cluh, Mir22hg, Mir3971, Glod4, Mrm3, Myo18a, Msi2, Zfp652os, Gm11534, Gm11537, 1700092K14Rik, Btf3-ps13, Cd300lb, Grb2, Mrpl38,
Socs3, Dtnb, Dnajc27, Atad2b, F730043M19Rik, Heatr5a, Psma3, Tmem229b, Gm47943, Gm47817, Gm47196, Gm48381, Atg2b, Gm19605, Gm48405, Klc1, Adss1, Heatr1, Cdk13, Zfp184, Gm11280, Gm11382, Cenpp, Nol8, Secisbp2,
Ptch1, Zfp874b, Zfp87, Gm26965, Zfyve16, Lhfpl2, F2r, Gm807, ENSMUSG00000097828, Adamts6, Gpbp1, Atxn7, Ghitm, Ddhd1, Mir5131, Lgals3, Gm49342, Pnp, Gm49256, Dcaf11, ENSMUSG00000053588, Arl11, Gm49200, Akap11, Rgcc,
Pibf1, Dis3, Dock9, Rimoc1, Gm2093, Wdr70, Brix1, Rad1, 1810049J17Rik, Laptm4b, Gm49077, ENSMUSG00000099958, Snu13, Pnpla3, Slc38a1, Vdr, Ccnt1, Lmbr1l, Pou6f1, Gm49492, D930007P13Rik, Cbx5, Hic2, Gm49573, Ranbp1,
Trmt2a, ENSMUSG00000087556, Etv5, 4632428C04Rik, Tm4sf19, Heg1, Cldnd1, Btg3, ENSMUSG00000116582, Hlcs, Wdr27, 1600012H06Rik, Gm49761, Zfp945, Msrb1, ENSMUSG00000002250, Gm20493, H2-D1, Dhx16, H2-T24, Cd2ap, Gtpbp2, Tjap1, Cnpy3, Pex39,
Ebi3, Sema6b, Gm17133, Tgif1, Cebpz, Ndufaf7, Mocos, Mir6361, Gm41693, Arap3, Lars1, ENSMUSG00000086600, Dctn4, Synpo, Malt1, Tcirg1, Rbm4b, Rbm14, Gm21992, Arl2, Ccdc86, Ms4a1, Patl1, Rfx3, Frat2,
Hps1, Gm16244, 4833438C02Rik, Suv39h2, Enkur, Thnsl1, Il1rn, Psd4, Spaca9, Kyat1, Hspa5, Dab2ip, Wdsub1, Ppig, Hnrnpa3, Gm24574, Dgkz, Cry2, Commd9, D330050G23Rik, Bmf, Atp8b4, Adissp, ENSMUSG00000087405, Gpcpd1,
Slpi, ENSMUSG00000087684, Adrm1, Helz2, Rpl22l1, ENSMUSG00000103827, D3Ertd751e, Sclt1, Mir8120, Ppm1l, Map9, Cd1d1, Fcrl1, Etv3, Smg5, Shc1, Atp8b2, Psmb4, Bcas2, ENSMUSG00000104835, Cd53, Or11i1, Rbm15, Ahcyl1, Csf1,
Dbt, Slc72a1, F3, Gm43823, Gm43351, Aimp1, Tbck, Gm9408, Dapp1, Ctbs, Gem, Bach2, Ube2j1, 4933421O10Rik, Tesk1, Slc25a51, 0610043K17Rik, Gm12951, Prdx1, Dynlt4, Btbd19, Cap1, Akirin1, AU040320, Ncdn,
ENSMUSG00000087575, 4930455G09Rik, Tnfrsf1b, Mthfr, Kcnab2, Mib2, Orc5, 6030443J06Rik, 1700096K18Rik, Gm43852, Nop14, Grk4, D5Ertd579e, ENSMUSG00000029089, Tbc1d1, Tmem156, Slain2, ENSMUSG00000052154, Cxcl2, Wdfy3, ENSMUSG00000106492, Gm42793, Idua, Srrd, Hps4,
Selplg, Triap1, Gatc, Rplp0, Bicdl1, Gm14508, Camkk2, Gm43684, ENSMUSG00000072573, Polr2j, Zscan21, Amz1, Met, Fam3c, Tbxas1, Zfp775, Cbx3, Hpgds, Kdm3a, Timcc, ENSMUSG00000093162, Rab7, Gm44204, Tmem43, Chchd4,
Lpcat3, Ptpro, Mgst1, Rps9, Gm15931, Tmem238, Zfp446, Rps19, Zfp36, Zfp568, Hcst, 2310002F09Rik, ENSMUSG00000074141, Herc2, Gm34121, E030018B13Rik, Tars3, Arrdc4, Zfp710, Tlnrd1, ENSMUSG00000109341, Gm44995, Gm45220, Uvrag, Gm45185,
Arrb1, ENSMUSG00000110195, ENSMUSG00000110301, Pgap2, Dennd5a, 1110004F10Rik, ENSMUSG00000087621, Pdzd9, ENSMUSG00000108935, Nupr1, Ypel3, ENSMUSG00000055323, Zfp696, Tacc2, Edrf1, Taldo1, Gm10575, Pex11g, Hgsnat, Dusp4, Gm32568, Ndufa13, Tssk6, Tmem161a, Ocel1,
Zfp617, Tpm4, Tbc1d9, ENSMUSG00000074228, Yju2b, ENSMUSG00000118643, Nudt21, Ogfod1, Cmtm3, Atp6v0d1, ENSMUSG00000104168, Smpd3, ENSMUSG00000054069, Znrf1, Cmip, ENSMUSG00000104484, Def8, Mmp12, Mmp8, Zfp809, Or8g2, Gm48127, Hinfp, Hmbs, Gm26306,
Dixdc1, 4930550C14Rik, Fem1b, Lactb, Elovl5, Rnf7, Slc26a6, Trex1, Camp, Dlec1, Abhd5, 5730405O15Rik, Nkrf, Fundc2, Prkx, Snx12, Gm14848, Acsl4, Inpp4a, Il18rap, Ercc5, Aox1, Mpp4, Cdk15, Raph1,
Bard1, Pnkd, Slc11a1, Rhbdd1, Ugt1a7c, Gm37510, Zbed6, Zc3h11a, Chit1, Kdm5b, Uchl5, Ro60, Gm29170, ENSMUSG00000077516, Ptgs2, Ptgs2os, Ncf2, Tor1aip2, Tor3a, Gm37731, Gas5, Gm26224, Sh2d1b1, F11r, Mir7683,
Cox20, ENSMUSG00000086350, Mia3, Aig1, Arfgef3, Gm32926, Amd1, Cep57l1, Afg1l, Serinc1, Sgpl1, Rrp1, Arhgap45, Timm13, Fzr1, Nfic, Gm4924, Tdg, Glt8d2, Atp2b1, Gm34921, ENSMUSG00000112711, ENSMUSG00000112539, Ppm1h, R3hdm2,
Gm23241, Erbb3, ENSMUSG00000085772, Havcr2, Irgm1, Mir7671, Slc36a2, Mrpl22, Zfp672, 2310033P09Rik, ENSMUSG00000072898, Flcn, ENSMUSG00000087249, Med9, Med9os, Usp22, Gas7, Ctc1, Kcnab3, Dhx33, Nlrp1a, Pafah1b1, Gm28180, Timm22, Tmigd1,
Ssh2, Ift20, Tnfaip1, Evi2b, Ccl12, Gm48467, Pex12, Taf15, Usp32, Rnft1, Rad51c, Tex14, Gm11541, Abi3, Gngt2, Atp5mc1, Polg2, Kpna2, Mir6932, ENSMUSG00000045065, Cdc42ep4, Cd300ld3, Nat9, Fdxr, Trim80,
Rab10, Dnmt3aos, Hbp1, ENSMUSG00000112865, Snapc1, Rab15, Pals1, Zfyve26, Gm49654, Fcf1, Arel1, Vipas39, Kcnk10, D130020L05Rik, Ppp4r3a, Gm25203, Golga5, ENSMUSG00000088789, Glrx5, ENSMUSG00000113722, ENSMUSG00000097081, Gm48248, Cep170b, Idi1, Gm48574,
A530046M15Rik, Stard3nl, Gm42683, ENSMUSG00000113440, Gmds, ENSMUSG00000113965, Smim13, Iars1, Cltb, Hk3, ENSMUSG00000021557, Ctla2b, Gm49392, ENSMUSG00000113257, Gm47513, Prxl2c, Ell2, ENSMUSG00000114125, Adgrv1, Bdp1, Gm41043, Gm48300, Zbtb35, Rpp14, Rpl15,
Nkiras1, Dusp13b, Comtd1, A430057M04Rik, Bap1, Phf7, Ncoa4, Mapk8, Parp2, Rpph1, Rnf31, Spata13, Gm4240, Dok2, Diaph3, Mbnl2, Retreg1, ENSMUSG00000115715, Gm49254, Trps1, Tigd5, Dgat1, 8430426J06Rik, Xpnpep3, St13,
Smdt1, Poldip3, Rnu12, Mir6392, ENSMUSG00000091050, Atf1, Nr4a1, Hoxc10, Hnrnpa1, ENSMUSG00000093897, Sdf2l1, Med15, Rtp4, Pak2, Umps, Gm15829, Zbtb11, Usp16, Tiam1, Scaf8, Unkl, Kifc5b, Zfp523, ENSMUSG00000117171, Rpl10a,
Gm49889, Rab44, Pi16, H2-K2, Nelfe, Skic2, H2-Q4, ENSMUSG00000079505, Cenpq, Mmut, Trem2, Mydgf, Plin3, Clpp, Gm1976, Usp14, Ttc39c, Gm50063, Rprd1a, Sra1, Gnpda1, Fem1c, Zfp608, Gm4221, Nfatc1,
Zfp407, Cndp2, 1810055G02Rik, Clcf1, ENSMUSG00000117873, Kdm2a, Sf1, ENSMUSG00000079467, ENSMUSG00000118330, ENSMUSG00000100529, Fam111a, Gcnt1, Anxa1, Gm50310, Pabir1, Zng1, D930032P07Rik, 9130016M20Rik, Aldh18a1, Scd4, ENSMUSG00000097636, Dusp5, Gm50394, Gm23691, Celf2,
Gm37520, 4930447M23Rik, Mastl, Yme1l1, C8g, Fbxw5, Adamts13, Urm1, Cercam, Zdhhc12, Nup214, ENSMUSG00000086603, Cd302, Rbms1, Trim44, Nat10, A930018P22Rik, Slc12a6, Fmn1, ENSMUSG00000085448, Gm13986, Rmdn3, Chac1, Zfp106, Pdia3,
Catsper2, Stk35, ENSMUSG00000082044, Cds2, Dstn, Entpd6, Tgm2, Zfp64, Mynn, Skil, Acad9, Afg2a, Nudt6, Hspa4l, Naa15, Nhlrc3, Tsc22d2, Mbnl1, ENSMUSG00000087902, Gm15417, Hax1, Gm19710, Tpm3, Pogz, Psmd4,
Cdc42se1, Ecm1, Gm43121, Gm43070, Gm29736, Gclm, Sec24d, Ostc, Cyp2u1, ENSMUSG00000097761, Ube2d3, 4930539J05Rik, Gm43724, Gm40182, Zranb2, ENSMUSG00000105834, Srsf11, Osgin2, Mdn1, ENSMUSG00000081592, C9orf72, ENSMUSG00000084828, Nfx1, Snx30, ENSMUSG00000073843,
Slc31a1, Fkbp15, Plaa, Spata6, Ptp4a2, ENSMUSG00000073753, Ptpru, Epb41, Sesn2, Dhdds, 4930515B02Rik, Crocc, Hspb7, Rere, Hycc1, Ube3c, Gm43386, Cgref1, ENSMUSG00000106950, Pisd, Sh3bp2, Gm40304, Gm43628, Ugdh, Smim14,
Gm43552, ENSMUSG00000107195, Rbm47, Srd5a3, 2010109A12Rik, Ccni, Antxr2, Gm42759, Arhgap24, Ddx51, Noc4l, ENSMUSG00000085713, Tmem116, Arpc3, Mir8115, Gm32585, Ran, ENSMUSG00000106691, Gm42884, Gnb2, Mepce, D5Ertd605e, Pomp, Katnal1, Atp6v1f,
Agbl3, Repin1, Gm44965, Hoxa1, Hotairm1, ENSMUSG00000098537, ENSMUSG00000081872, Nt5c3, Tgoln1, Bhlhe40, 0610040F04Rik, Mtmr14, Tatdn2, Raf1, Hnrnpf, Gm43863, Smim10l1, H4c16, Gm43969, Med21, Ppfibp1, Tarm1, Lair1, Leng9, Zfp954,
Chmp2a, Irgq, Egln2, Supt5, Plekhg2, Hnrnpl, Yif1b, Proser3, Mir9769, Hspb6, Fxyd5, Hpn, Zfp619, Klk1b11, Gm45135, Nr1h2, Ptov1, Ap2a1, Gm27252, Rlbp1, Fanci, Unc45a, Gm45222, Slco2b1, Rab6a,
Rpl27a, Tmem219, Cdipt, Cdiptos, Cd2bp2, Zranb1, Tnni2, ENSMUSG00000096957, Erlin2, Gsr, Rbpms, Msr1, B430010I23Rik, Cyp4v3, Irf2, Msmo1, Lrrc25, Ccdc124, Myo9b, Haus8, Large1, Gm30329, Tnpo2, N4bp1, Adgrg1,
Slc12a4, Aars1, ENSMUSG00000084808, 1700030J22Rik, A330074K22Rik, Mthfsd, Gm45746, Birc3, Slc36a4, Zfp266, Kri1, Ldlr, ENSMUSG00000097155, Gramd1b, Ubash3b, 4930546K05Rik, Mpzl3, Gm48840, Usp28, Fdxacb1, Cfap68, Alg9, Commd4, Prmt2ip, Clk3,
Stoml1, Myo9a, Senp8, ENSMUSG00000095956, Usp3, Rora, Aqp9, Mapk6, 4933433G15Rik, Cgas, Cdc50a, 4930429F24Rik, Ibtk, Cyb5r4, Snhg5, Gm17944, Gm29395, Gk5, Dcaf1, Tcaim, Ppp2r3d, Tbc1d25, Atp6ap2, Cul4b, Hprt1,
Jpx, ENSMUSG00000099189, P2ry10b, Mbtps2, Gm15261, Rrs1, Adhfe1, Ly96, Vwa3b, Myo1b, Ccdc150, Plekhm3, Idh1, Gm28818, ENSMUSG00000093843, Ctdsp1, Cnot9, Usp37, Cyp27a1, Speg, Pid1, Slc16a14, A630001G21Rik, Cab39, Ptma,
Glrp1, Septin2, Sept2, Ctse, Slc45a3, Gm29103, Rgs2, ENSMUSG00000079138, Stx6, Gm37648, Gm22357, Gm10522, Fcgr2b, Arhgap30, Slamf7, Slamf8, Ifi207, Or10aa1, Desi2, Gm37033, ENSMUSG00000097845, ENSMUSG00000097352, Vnn3, Snx3, Prdm1,
Gm49339, Lilrb4b, ENSMUSG00000112766, Dnajb12, Eif4ebp2, Hk1, Vps26a, Sumo3, Gm49325, Cirbp, Klf16, Mrpl54, ENSMUSG00000090230, ENSMUSG00000112110, Gm4799, Nopchap1, Pwp1, Ndufa12, Gm47669, ENSMUSG00000090665, Gm35696, Ptges3, Baz2a, Rbms2, Kremen1,
Ddx56, Gm11998, Eldr, Slc1a4, ENSMUSG00000077621, Gm12092, Psme4, Dock2, ENSMUSG00000045877, Ppp2ca, Rapgef6, Cops3, Natd1, Gm45605, Sack1g, Sgsm2, Rilp, Blmh, Ccl2, Ap2b1, Aatf, Appbp2, Appbp2os, Mir142b, Mir142,
Gm22059, Mettl2, Tanc2, Ern1, Gm11714, Trim47, Sphk1, Tmc8, Wdr45b, Rock2, ENSMUSG00000113792, Ahr, Gm48236, Scfd1, Cfl2, ENSMUSG00000113209, Prorp, Nfkbia, Arid4a, 3110056K07Rik, Atp6v1d, Eif2s1, Srsf5, ENSMUSG00000112880, Psen1
